Organism: Homo sapiens
Source: Human Phenotype Ontology gene annotations

Genes with this phenotype in their diseases (56):
- GABBR2 (gamma-aminobutyric acid type B receptor subunit 2): Non-specific early-onset epileptic encephalopathy (ORPHA:442835, frequent)
- TRAK1 (trafficking kinesin protein 1): Non-specific early-onset epileptic encephalopathy (ORPHA:442835, frequent)
- FBXO28 (F-box protein 28): Non-specific early-onset epileptic encephalopathy (ORPHA:442835, frequent)
- GABRB2 (gamma-aminobutyric acid type A receptor subunit beta2): Non-specific early-onset epileptic encephalopathy (ORPHA:442835, frequent)
- CYFIP2 (cytoplasmic FMR1 interacting protein 2): Non-specific early-onset epileptic encephalopathy (ORPHA:442835, frequent)
- NECAP1 (NECAP endocytosis associated 1): Non-specific early-onset epileptic encephalopathy (ORPHA:442835, frequent)
- NTRK2 (neurotrophic receptor tyrosine kinase 2): Non-specific early-onset epileptic encephalopathy (ORPHA:442835, frequent)
- FOXG1 (forkhead box G1): Non-specific early-onset epileptic encephalopathy (ORPHA:442835, frequent)
- SLC1A2 (solute carrier family 1 member 2): Non-specific early-onset epileptic encephalopathy (ORPHA:442835, frequent)
- PACS2 (phosphofurin acidic cluster sorting protein 2): Non-specific early-onset epileptic encephalopathy (ORPHA:442835, frequent)
- CLTC (clathrin heavy chain): Non-specific early-onset epileptic encephalopathy (ORPHA:442835, frequent)
- KCNA2 (potassium voltage-gated channel subfamily A member 2): Non-specific early-onset epileptic encephalopathy (ORPHA:442835, frequent)
- PIGY (phosphatidylinositol glycan anchor biosynthesis class Y): hyperphosphatasia with impaired intellectual development syndrome 6 (OMIM:616809, 1/2)
- UBA5 (ubiquitin like modifier activating enzyme 5): Non-specific early-onset epileptic encephalopathy (ORPHA:442835, frequent)
- ATP6V1A (ATPase H+ transporting V1 subunit A): Non-specific early-onset epileptic encephalopathy (ORPHA:442835, frequent)
- FGF12 (fibroblast growth factor 12): Non-specific early-onset epileptic encephalopathy (ORPHA:442835, frequent)
- KCNH5 (potassium voltage-gated channel subfamily H member 5): Non-specific early-onset epileptic encephalopathy (ORPHA:442835, frequent)
- KCNB1 (potassium voltage-gated channel subfamily B member 1): Non-specific early-onset epileptic encephalopathy (ORPHA:442835, frequent)
- CACNA1B (calcium voltage-gated channel subunit alpha1 B): Non-specific early-onset epileptic encephalopathy (ORPHA:442835, frequent)
- CELF2 (CUGBP Elav-like family member 2): Non-specific early-onset epileptic encephalopathy (ORPHA:442835, frequent)
- SZT2 (SZT2 subunit of KICSTOR complex): Non-specific early-onset epileptic encephalopathy (ORPHA:442835, frequent)
- SLC13A5 (solute carrier family 13 member 5): Non-specific early-onset epileptic encephalopathy (ORPHA:442835, frequent)
- SYNGAP1 (synaptic Ras GTPase activating protein 1): Non-specific early-onset epileptic encephalopathy (ORPHA:442835, frequent)
- SLC38A3 (solute carrier family 38 member 3): Non-specific early-onset epileptic encephalopathy (ORPHA:442835, frequent)
- FZR1 (fizzy and cell division cycle 20 related 1): Non-specific early-onset epileptic encephalopathy (ORPHA:442835, frequent)
- ATP1A2 (ATPase Na+/K+ transporting subunit alpha 2): Non-specific early-onset epileptic encephalopathy (ORPHA:442835, frequent)
- GRIN2D (glutamate ionotropic receptor NMDA type subunit 2D): Non-specific early-onset epileptic encephalopathy (ORPHA:442835, frequent)
- SCN1A (sodium voltage-gated channel alpha subunit 1): Non-specific early-onset epileptic encephalopathy (ORPHA:442835, frequent)
- YWHAG (tyrosine 3-monooxygenase/tryptophan 5-monooxygenase activation protein gamma): Non-specific early-onset epileptic encephalopathy (ORPHA:442835, frequent)
- PARS2 (prolyl-tRNA synthetase 2, mitochondrial): Non-specific early-onset epileptic encephalopathy (ORPHA:442835, frequent)
- ATP1A3 (ATPase Na+/K+ transporting subunit alpha 3): Non-specific early-onset epileptic encephalopathy (ORPHA:442835, frequent)
- CACNA1A (calcium voltage-gated channel subunit alpha1 A): Non-specific early-onset epileptic encephalopathy (ORPHA:442835, frequent)
- GABRG2 (gamma-aminobutyric acid type A receptor subunit gamma2): Non-specific early-onset epileptic encephalopathy (ORPHA:442835, frequent)
- PPP3CA (protein phosphatase 3 catalytic subunit alpha): Non-specific early-onset epileptic encephalopathy (ORPHA:442835, frequent)
- CDK19 (cyclin dependent kinase 19): Non-specific early-onset epileptic encephalopathy (ORPHA:442835, frequent)
- CNKSR2 (connector enhancer of kinase suppressor of Ras 2): Non-specific early-onset epileptic encephalopathy (ORPHA:442835, frequent)
- ACTL6B (actin like 6B): Non-specific early-onset epileptic encephalopathy (ORPHA:442835, frequent)
- DALRD3 (DALR anticodon binding domain containing 3): Non-specific early-onset epileptic encephalopathy (ORPHA:442835, frequent)
- EEF1A2 (eukaryotic translation elongation factor 1 alpha 2): Non-specific early-onset epileptic encephalopathy (ORPHA:442835, frequent)
- HCN1 (hyperpolarization activated cyclic nucleotide gated potassium channel 1): Non-specific early-onset epileptic encephalopathy (ORPHA:442835, frequent)
- KCNC2 (potassium voltage-gated channel subfamily C member 2): Non-specific early-onset epileptic encephalopathy (ORPHA:442835, frequent)
- DEPDC5 (DEP domain containing 5, GATOR1 subcomplex subunit): Non-specific early-onset epileptic encephalopathy (ORPHA:442835, frequent)
- GRIN2A (glutamate ionotropic receptor NMDA type subunit 2A): Early-onset epileptic encephalopathy and intellectual disability due to GRIN2A mutation (ORPHA:289266, frequent)
- MDGA2 (MAM domain containing glycosylphosphatidylinositol anchor 2): Non-specific early-onset epileptic encephalopathy (ORPHA:442835, frequent)
- DNM1 (dynamin 1): Non-specific early-onset epileptic encephalopathy (ORPHA:442835, frequent)
- SYNJ1 (synaptojanin 1): Non-specific early-onset epileptic encephalopathy (ORPHA:442835, frequent)
- GABRA2 (gamma-aminobutyric acid type A receptor subunit alpha2): Non-specific early-onset epileptic encephalopathy (ORPHA:442835, frequent)
- AARS1 (alanyl-tRNA synthetase 1): Non-specific early-onset epileptic encephalopathy (ORPHA:442835, frequent)
- AP3B2 (adaptor related protein complex 3 subunit beta 2): Non-specific early-onset epileptic encephalopathy (ORPHA:442835, frequent)
- GABRA5 (gamma-aminobutyric acid type A receptor subunit alpha5): Non-specific early-onset epileptic encephalopathy (ORPHA:442835, frequent)
- SCN3A (sodium voltage-gated channel alpha subunit 3): Non-specific early-onset epileptic encephalopathy (ORPHA:442835, frequent)
- DHDDS (dehydrodolichyl diphosphate synthase subunit): Non-specific early-onset epileptic encephalopathy (ORPHA:442835, frequent)
- CACNA2D1 (calcium voltage-gated channel auxiliary subunit alpha2delta 1): Non-specific early-onset epileptic encephalopathy (ORPHA:442835, frequent)
- SCN8A (sodium voltage-gated channel alpha subunit 8): Non-specific early-onset epileptic encephalopathy (ORPHA:442835, frequent)
- NUS1 (NUS1 dehydrodolichyl diphosphate synthase subunit): Non-specific early-onset epileptic encephalopathy (ORPHA:442835, frequent)
- UFSP2 (UFM1 specific peptidase 2): Non-specific early-onset epileptic encephalopathy (ORPHA:442835, frequent)

Phenotype: EEG with multifocal slow activity
Multifocal slowing of cerebral electrical activity recorded along the scalp by electroencephalography (EEG).
Identifier: HP:0010844
Parent terms: is a EEG with abnormally slow frequencies
